positive regulation of protein ubiquitination
Saccharomyces cerevisiae S288C, Gene Ontology annotations

Any process that activates or increases the frequency, rate or extent of the addition of ubiquitin groups to a protein.

Identifier: GO:0031398
Synonyms: up regulation of protein ubiquitination; up-regulation of protein ubiquitination; upregulation of protein ubiquitination
Parent terms: is a regulation of protein ubiquitination; is a positive regulation of protein modification by small protein conjugation or removal
Regulates: positively regulates protein ubiquitination
Child terms with annotated genes: positive regulation of protein autoubiquitination (7)
Aspect: biological process
Evidence codes: IBA biological aspect of ancestor; IDA direct assay; IMP mutant phenotype

Genes annotated directly (4):
- BSD2 (Bsd2p): involved in, IBA
- UFD2 (ubiquitin-ubiquitin ligase UFD2): involved in, IMP (has input PCA1) PMID:27226596
- PEX22 (ubiquitin-protein transferase activating protein PEX22): involved in, IDA (has input PEX4) PMID:25162638
- CDC20 (ubiquitin-protein transferase activating protein CDC20): involved in, IMP PMID:9504909

Further genes annotated to more specific terms (6):
- MND2 (Mnd2p)
- RUP1 (Rup1p)
- BUB3 (Bub3p)
- USA1 (Usa1p)
- MAD2 (spindle checkpoint protein MAD2)
- MAD3 (Mad3p)
